Helicoverpa zea: curated Gene Ontology annotations
Source: UniProt-GOA
Evidence codes: IDA direct assay; IGI genetic interaction; IPI physical interaction

coreceptor activity (molecular function, GO:0015026)
- A0A8E4MSK9 (Odorant receptor): enables, IGI with FB:FBgn0037324 PMID:26416146

identical protein binding (molecular function, GO:0042802)
- B0F0C5 (Putative DNA-mediated transposase): enables, IPI with UniProtKB:B0F0C5 PMID:31723264

metallocarboxypeptidase activity (molecular function, GO:0004181)
- CPB (Carboxypeptidase B): enables, IDA PMID:16260742

zinc ion binding (molecular function, GO:0008270)
- CPB: enables, IDA PMID:16260742

detection of chemical stimulus involved in sensory perception of smell (biological process, GO:0050911)
- A0A8E4MSK9: involved in, IGI with FB:FBgn0037324 PMID:26416146

proteolysis (biological process, GO:0006508)
- CPB: involved in, IDA PMID:16260742
